# nucleus localization

Organism: Mus musculus
Source: Gene Ontology annotations
Aspect: biological process
Evidence codes: IEA electronic annotation; IMP mutant phenotype; ISO sequence orthology; NAS non-traceable author statement

Any process in which the nucleus is transported to, and/or maintained in, a specific location within the cell.

Genes annotated directly (9):
- Bltp1 (bridge-like lipid transfer protein family member 1): involved in, NAS PMID:16545529
- Pabpc1l (poly(A) binding protein, cytoplasmic 1-like): acts upstream of or within, IMP (occurs in oocyte) PMID:26134869
- Cdk9 (cyclin dependent kinase 9): involved in, IEA; ISO
- Ehbp1l1 (EH domain binding protein 1-like 1): acts upstream of or within, IMP PMID:37042948
- Bin1 (bridging integrator 1): involved in, IMP PMID:26506308
- Cdc42 (cell division cycle 42): acts upstream of or within, IMP PMID:16892058
- Cav3 (caveolin 3): acts upstream of or within, IMP (occurs in myotube) PMID:19535499
- Tlk2 (tousled-like kinase 2 (Arabidopsis)): involved in, ISO
- Dmd (dystrophin, muscular dystrophy): acts upstream of or within, IMP (occurs in myotube) PMID:19535499

Further genes annotated to more specific terms (35):
Pafah1b1, Actr1a, Myh10, Dctn1, Syne3, Tacc2, Hook3, Ptk2, Lmna, Lmnb2, Tmem201, Clmn, Fhod1, Slit1, Hhex, Kif1a, Cdc42bpa, Tacc1, Sun1, Sun2, Cep120, Dctn2, Actr1b, Pax6, Syne2,
Syne1, Nherf1, Dync1h1, Lmnb1, Tacc3, Ntn1, Nudc, Pcm1, Dock7, Sirt1

Identifier: GO:0051647
Synonyms: cell nucleus localization; establishment and maintenance of nucleus localization; localization of nucleus; nucleus localisation
Parent terms: is a organelle localization
Child terms with annotated genes: nuclear migration (35); maintenance of nucleus location (1)
